Organism: Homo sapiens
Source: ChEA3 tissue library, innate immunity
Content: genes co-expressed with the factor in samples of this tissue

Co-expressed genes (300):
NPM1P35, MALRD1, TMEM202, RPS21P4, TRIM64EP, APOBEC2, SETP22, AP000445.1, CTD-2186M15.1, RP13-580B18.1, RP11-175I17.6, RP11-397G17.1, OR5T1, KLF2P1, RP11-261B23.2, BOLA3P2, CTC-394G3.1, CTB-55P19.1, DUX4L18, FAM25EP, RP11-118B18.3, MTND2P6, RP11-96C23.12, RP5-860F19.8, SACK1E,
SETP16, RP4-675G8.3, RP13-395E19.4, AC005752.10, RP11-49C9.2, SUDS3P1, ZNF28, FTH1P24, CYP11A1, RAB6D, RP3-425C14.6, ANKK1, SI, MRPS10P1, ZAR1L, NOX1, TTLL13, RAP1AP, SRD5A2, RP11-727A23.1, RP11-1378G18.1, PRR9, POU6F1, RP11-231C14.6, WFDC2,
SGK2, ATE1OSP, RP11-606M12.1, NPY6RP, AC007919.18, AC243756.1, OR5AU1, RP11-411B10.4, METTL16, MYH1, NPM1P29, RPL7P7, RP11-15J10.8, AC067945.3, BEST2, SLC25A20P1, LRRC43, RP11-79D8.2, RP11-157K17.5, CCDC74B, DUXA, HSPA8P14, RLIMP1, SNX16, YTHDF3,
SUMO2P8, CEP162, RARS2, XXBAC-BPG111L9.11, RP11-114G11.3, SUCLG2P2, NAALAD2, TNFRSF10D, PCDH19, PPL, SSXP10, ELOVL4, VN1R13P, MYH2, FNDC7, POT1, TPTE2P1, HMGB1P20, SNAPC1, GTF3C3, WASHC2A, CALB1, ASPG, RP11-5P18.1, NUTM2F,
RPSAP44, NPY1R, KIFBP, IRS4, RP11-745A24.1, AFF4, BBS10, TPTE2, HAO2, TRIM75, ABCC12, MRPS31P2, RP11-1134I14.2, THAP1, RP11-11A9.1, IL31, TPRX2, CYP2U1, PRPF39, RPL23AP97, AC068522.4, GOLGA6A, RPSAP8, MTND4P14, MRPS15P1,
CFL1P1, PALM3, LGR5, COX20P1, CFAP20, GPATCH1, RP11-472G23.3, PPIAP33, PRH1, RPL23AP80, ZKSCAN8P2, H2AZP1, KCTD8, HNRNPKP1, HRK, NPIPB7, SOST, AC010731.4, TRGV3, FMO1, RP11-407P15.1, ANKRD31, HOXC13, ADAM20, WNT11,
WASHC2C, MIMS1, HSFY3P, CAMSAP3, C13orf42, COX4I1P2, TINCR, RP11-23J9.7, RP11-35N6.6, C1orf116, POLR2A, HNRNPA3P9, PUM1, RP11-2C24.5, ZNF391, GABRE, GPR179, TVP23B, SLC25A52, DNAJA1, GET4, PCF11, RP11-548K23.11, THAP8, TAF7L,
LMTK2, FABP12, PFN4, DND1, RNASEH1P1, DNAH10, ZNF567, INTS2, RBSN, POU1F1, TMEM53, RP11-259G18.3, LIN52, CREBRF, TRIM64, RPS15AP10, RP11-69M1.4, FGF2, CUL3, PPM1D, PRR30, EMCN, PIWIL2, COX11P1, ZNF92,
ZNF624, TUFT1, RRN3, ZSCAN4, HSPA4, UCP1, RAI2, CFAP53, TEKT1, RSPH4A, EDA2R, CEP85L, SLMAP, EFNA3, BHLHA15, CFAP210, RP11-3L10.2, CYB561D1, KLHL15, ANKRD26P1, PTP4A2P1, ZNF322, RCHY1, FOXJ1, IL40,
AC026369.1, KRT18P17, MEX3C, COX20P2, ZNF721, HSD11B2, RP11-104H15.12, RADIL, KRTAP5-1, CATSPER4, SNIP1, GHC-602D8.2, ARL5AP3, RYR2, RSRC2, AC006486.9, YTHDF1, ADAMTS20, PYY, FOXD4L5, MYH4, CETP, ATOH7, ABCC2, CDKL3,
EIF3A, JMY, RP11-358N4.5, SPMAP2, ERN2, C2orf66, HNRNPH3, CLDN2, IMPG1, KRT18P21, GAGE10, FNIP1, RP11-40H19.1, SPPL3, PCDHAC1, CCER1, HSPH1, SLC6A15, RP1-92C4.1, TLCD4, BPTF, MUC12, TBCAP3, CEBPZ, EIF4A2,
GRIN2C, MYCLP1, ZNF674, OR7E31P, OIT3, CDKL4, PLK2, CIBAR2, NELFA, TRIAP1, RP11-358N4.6, HNRNPCP1, CRKL, YTHDC1, CTB-134H23.2, SREK1, GABRB2, SYDE2, BOLL, GAST, BAAT, MTCO3P31, AC010154.2, RP11-226P1.1, ESX1

Transcription factor: HLF (HLF transcription factor, PAR bZIP family member)
